# hsa-miR-29c-3p

Organism: Homo sapiens
Source: Harmonizome dataset MiRTarBase microRNA Targets
Set type: microRNA
Association: target gene-microRNA associations from low-throughput or high-throughput microRNA targeting studies
Measurement: association by data aggregation

Genes (102):
ADO, AKT3, AMER1, ANKRD13C, BACE1, BACH2, BCKDHA, BCL11A, BCL2, BFAR, C12orf76, CCDC9B, CCNT2, CDC23, CDC42, CDC42SE1, CDK6, CDV3, CEP68, CHIC2, COL15A1, COL1A1, COL1A2, COL21A1, COL3A1,
COL4A1, COL4A2, COL7A1, CTC1, DCAF12, DDX21, DICER1, DNMT3A, DNMT3B, EEIG2, FBN1, FGA, FGB, FGG, FREM2, GAPDH, GNB4, HDGF, HMGCR, HUWE1, HYCC2, IGFBP1, IRF2BP2, IRGQ, JUN,
KCTD15, KDM5B, KIAA1549, KLHL28, KMT5C, LAMC1, MATCAP2, MCL1, MIDEAS, MMP15, MMP24, MMS19, MORF4L1, MRTFB, MTHFD2, MYCN, NKIRAS2, NUMB, OIP5, OTULIN, PDHX, PLAG1, PPM1D, PPP1R13B, PPP1R14C,
PPT1, PRKAB2, PSMA2, PURG, R3HDM4, RAB30, RNF19A, SCAF11, SH3GLB1, SOWAHC, SPARC, SPIN4, SRSF10, TDG, TFAP2C, TIMM44, TIPRL, TMTC3, TXNDC16, U2SURP, VEGFA, WHR1, WNT4, WSB2, XK,
ZBTB10, ZNF45

Link: http://mirtarbase.mbc.nctu.edu.tw/php/detail.php?mirtid=MIRT006386
